# template-free RNA nucleotidyltransferase activity

Organism: Mus musculus
Source: Gene Ontology annotations
Aspect: molecular function
Evidence codes: IEA electronic annotation; ISO sequence orthology

Catalysis of the reaction: nucleoside triphosphate + RNA(n) = diphosphate + RNA(n+1); the addition of a terminal nucleotide to an RNA molecule in the absence of a nucleic acid template.

Genes annotated directly (1):
- Tert (telomerase reverse transcriptase): enables, IEA; ISO

Identifier: GO:0098680
Parent terms: is a nucleotidyltransferase activity; is a catalytic activity, acting on RNA
